PECAPJ49
Homo sapiens, Harmonizome dataset CCLE Cell Line Gene CNV Profiles

cell line derived from upper_aerodigestive_tract (Cancer Cell Line Encyclopedia)

Set type: cell line
Association: gene-cell line associations by copy number variation of gene across cell lines
Measurement: copy number variation by microarray

High copy number (17):
- ADAM22 (ADAM metallopeptidase domain 22)
- ZPLD1 (zona pellucida like domain containing 1)
- NRG3 (neuregulin 3)
- SEMA3D (semaphorin 3D)
- GRM3 (glutamate metabotropic receptor 3)
- ELAPOR2 (endosome-lysosome associated apoptosis and autophagy regulator family member 2)
- SLC25A40 (solute carrier family 25 member 40)
- RUNDC3B (RUN domain containing 3B)
- TP53TG1 (TP53 target 1)
- TMEM243 (transmembrane protein 243)
- CROT (carnitine O-octanoyltransferase)
- DMTF1 (cyclin D binding myb like transcription factor 1)
- ABCB4 (ATP binding cassette subfamily B member 4)
- DBF4 (DBF4-CDC7 kinase regulatory subunit)
- ABCB1 (ATP binding cassette subfamily B member 1)
- SLIT3 (slit guidance ligand 3)
- RERE (arginine-glutamic acid dipeptide repeats)

Low copy number (724):
RAB27B CIRBP-AS1 PBX1 CCDC68 CIRBP LOC100505474 DYNAP AFF1 LRPPRC ETV3 CYCSP52 ETV3L INSRR SH2D2A FCRL4 METTL25B CRABP2 ISG20L2 MRPL24 HDGF PRCC NES BCAN LINC01060 FCRL5
CD1C CD1A LOC646268 MAEL TADA1 POGK ILDR2 FMO9P MIR4529 LOC1720 LRRC71 MIR765 ARHGEF11 FCRL1 FCRL3 CD5L FCRL2 MIR9-1HG MIR9-1 TTC24 NAXE GPATCH4 RHBG HAPLN2 TSACC
BGLAP PAQR6 CCT3 VHLL SMG5 GLMP TMEM79 ZNF354B OR10K2 CD1B GPA33 LTAP1 MIR190B CFAP141 RAB13 SLC39A1 JTB CREB3L4 RPS27 CRTC2 LOC100505795 MEF2D LOC440700 MIR3658 FAM78B
MIR921 SDHC CFAP126 MPZ HAX1 PEAR1 IL6R NTRK1 PMF1-BGLAP PMF1 DENND4B GATAD2B SLC27A3 CHTOP S100A1 S100A16 S100A13 S100A14 ILF2 S100A5 S100A4 NPR1 S100A6 S100A3 S100A2
IQGAP3 PCGF1 TLX2 LBX2 LBX2-AS1 DGUOK WBP1 MOGS DCTN1 HTRA2 MRPL53 MTHFD2 LOXL3 CCDC142 DCTN1-AS1 AUP1 TTC31 TET3 DQX1 DOK1 MOB1A BOLA3-DT INO80B INO80B-WBP1 C2orf81
WDR54 RTKN CCT7 NOTO PRADC1 SMYD5 DUSP11 TPRKB STAMBP C2orf78 FBXO41 ACTG2 NAT8B OR10T2 CD1E OR10R2 OR10K1 OR6K6 OR6N2 OR6N1 OR6K2 OR10X1 OR10Z1 OR6P1 CD1D
OR6K3 TPM3 SPRR2G SPRR2F SPRR2C LELP1 PRR9 LORICRIN PGLYRP3 PGLYRP4 S100A7 S100A7P3 S100A7A S100A8 S100A12 SPRR3 SPRR4 SPRR2D SPRR2E SPRR1B SPRR1A SPRR2B SPRR2A SMCP LCE6A
LMX1A IVL LCE1A LCE1B FLG ATP8B2 AQP10 AIM2 IFI16 HSD17B7 RGS4 LCE1C RGS5 MIR556 UHMK1 SPATA46 C1orf226 MIR4654 TMCO1 TSTD1 DEDD USP21 B4GALT3 PFDN2 ARHGAP30
NECTIN4 PPOX NIT1 UFC1 KLHDC9 USF1 TOMM40L APOA2 MIR5187 FCER1G PCP4L1 ADAMTS4 NR1I3 NDUFS2 NAT8 ITLN1 ITLN2 FCRLA FCRLB DUSP12 REG3A REG1CP MIR4264 LRRTM1 TMSB10
LINC01133 OR10J3 DUSP23 CFAP45 OR10J1 VSIG8 CRP ACKR1 CADM3 CADM3-AS1 PIGM KCNJ10 RPL31P11 ATP1A2 SUMO1P3 PEA15 DCAF8 NHLH1 SLAMF7 LY9 CASQ1 NCSTN UBAP2L MIR5000 HK2
SLC4A5 BOLA3 SEMA4F M1AP EGR4 ALMS1 LOC654342 MNDA PEX19 NUP210L FLG2 CRNN HRNR APCS OR10J5 NUF2 CCDC190 LCE3A LCE2D SH2D1B F11R CRCT1 LCE5A TCF4 MROH9
OLFML2B HDAC9 FUNDC2P2 GCFC2 SLC25A44 SEMA4A TAGLN2 IGSF9 FCRL6 KCNJ9 IGSF8 SLAMF6 LOC90784 CD84 COL18A1 COPA SNAPIN EVA1A KPRP LCE2A LCE1F LCE4A SPTA1 PYHIN1 UAP1
FCER1A ATF6 CHRNB2 SCARNA4 RXFP4 SNORA80E RIT1 SSR2 KHDC4 KRTCAP2 ARHGEF2 MUC1 THBS3 MIR92B MTX1 MIR555 RUSC1-AS1 TRIM46 PMVK CKS1B MIR4258 RUSC1 SHC1 PBXIP1 PYGO2
EFNA4 EFNA3 ZBTB7B LOC100505666 DCST1 ADAM15 DCST2 SCAMP3 ENTREP3 CLK2 FDPS TRABD2A SUCLG1 SYT11 REG1B POU5F1P4 SNHG28 SLAMF8 SLAMF1 KCMF1 LOC100630918 GGCX MAT2A PKLR HCN3
THNSL2 SMYD1 FABP1 KRCC1 FOXI3 MIR4780 BRINP2 RXRG SLC2A13 LCE2B EPAS1 ALDH9A1 EFNA1 CTRB2 GON4L SHE UBE2Q1 TDRD10 ASH1L-AS1 RAB25 LAMTOR2 MEX3A UBQLN4 LENEP FLAD1
LINC01630 SLAMF9 GBA1 REG3G MSTO1 ASH1L VANGL2 OR6Y1 MIR4779 CHMP3 SNORD94 KDM3A TGOLN2 PTCD3 LOC284950 POLR1A CAPG VAMP8 VAMP5 SH2D6 C2orf68 RNF181 TMEM150A CD8A ATOH8
USP39 GNLY SFTPB ANAPC1P1 HSPA6 FCGR2A YY1AP1 ASTN1 RPIA EIF2AK3 SPMIP9 LCE3D ELMO1 GGT8P TPSB2 TPSAB1 ALMS1P1 MGST3 DPM3 SLC50A1 LCE3E ADAR LMNA DNAH6 GBA1LP
LCE2C ST3GAL5 ELMOD3 IMMT POLE4 ANKRD36BP2 MBOAT1 LRRC52 RUMY2 KCNN3 MAPK4 MRPL35 RNF103 RETSAT CD8B DDR2 KPLCE LOC400794 S100A9 H2BP1 FCGR1BP NOS1AP MRO GUSBP10 MIR4436A
TCF7L1 LOC100130849 KIRREL1 CD244 MEX3C SNAR-H INTS3 ZNF479 TP53I11 DKFZp434L192 CD48 DCC LOC285074 LOC650226 ME2 UCK2 FCGR3A ADAMTS9 REG1A ZNF716 HSPA7 FCGR2C NDUFB2 ADCK2 NDUFB2-AS1
MKRN1 KDM7A-DT PTPRN2 MRPL19 KDM7A FCGR3B DENND2A MRPS33 LINC00937 ELAC1 SLC37A3 MIR4300 CLEC2L KLRG2 FMC1 PRSS37 LUC7L2 FMC1-LUC7L2 LOC100129148 OR6B1 OR2F1 OR2F2 FCGR2B MIR4468 TMEM213
IFT56 ZC3HAV1L ZC3HAV1 TRIM24 SSBP1 WEE2 DENND11 WEE2-AS1 TSPAN18 AKR1D1 OR2A5 REEP1 PODXL OR9A4 CLEC5A TAS2R3 TAS2R4 TAS2R5 KIAA1549 SVOPL FAM131B ZYX TMEM139 GSTK1 CASP2
CLCN1 AGK TAS2R40 RAB19 TRPV5 KEL SOFU1 EPHB6 OR2A2 OR2A12 OR2A25 OR2A14 OR6W1P OR6V1 OR9A2 MIR490 LUZP6 MTPN TAS2R38 UBN2 EMBP1 LOC100130880 CREB3L2 ATP6V0A4 TAS2R41
TAS2R60 EPHA1 TRPV6 LINC01000 AKR1B1 ADAM30 ST7-OT4 ST7-AS1 ST7-OT3 MOXD2P WNT2 ASZ1 FAM180A ANKRD7 SMAD4 HIPK2 DAP3 CAPZA2 PARP12 FLJ40288 MSTO2P REG4 NBPF7P PHGDH NOBOX
NOTCH2 ST7-AS2 LOC93432 CFTR CTTNBP2 BPGM AKR1B10 AKR1B15 TMEM140 CYREN WDR91 PTN CALD1 STMP1 STRA8 ZNF697 LINC00907 TBXAS1 HSD3B1 KLHDC10 MIR96 MIR182 RNA5SP244 MIR183 UBE2H
SSMEM1 CPA2 TMEM209 NRF1 ATP6V1F KCP LOC100130705 SMKR1 IRF5 OPN1SW CCDC136 CALU GARIN1A CPA1 CEP41 MIR335 MESTIT1 MEST CPA5 TSGA13 COPG2 MIR29B1 MIR29A SLC35B4 PRSS58
ARHGEF34P OR2A7 AGBL3 SLC13A4 IL1RAPL1 KLF14 XRCC4 LINC00622 BRAF MIR5579 HYAL6P HYAL4 NDUFA5 LMOD2 ASB15 TAS2R16 HILPDA ZC3HC1 WNT16 ATP1A4 HAO2 CPA4 TMEM229A SPAM1 CAV2
CAV1 CTNNA2 LRRTM4 FEZF1-AS1 FEZF1 TSPAN33 SMO LOC407835 TPI1P2 TNPO3 WASL IQUB RBM28 PRRT4 IMPDH1 MGC27345 LEP PAX4 GCC1 FSCN3 ARF5 ING3 CPED1 HSD3B2 WARS2
TBX15 LRRC4 TES TSPAN12 ZNF467 KRABD3 SSPOP LOC154872 SND1-IT1 STRIP2 RNF148 RNF133 CDCA7L SLC13A1 TAS2R39 LINC00996 ZNF775 LOC728743 REPIN1 RARRES2 LRRC61 ZBED10P SPATA45 MIR129-1 ZNF800
MIR593 ZNF786 ZNF425 ZNF398 METTL2B DGKI ZNF777 ZNF212 ZNF783 ZNF746 ZNF282 HENMT1 GIMAP6 MIR197 GNAT2 GIMAP7 GIMAP1 GIMAP8 GIMAP4 GIMAP5 GIMAP1-GIMAP5 GIMAP2 AHCYL2 ARHGEF5
